organelle fusion
Danio rerio, Gene Ontology annotations

The creation of a single organelle from two or more organelles.

Identifier: GO:0048284
Parent terms: is a organelle organization
Child terms with annotated genes: karyogamy (2); mitochondrial fusion (9); organelle membrane fusion (31); vacuole fusion (2); lipid droplet fusion (1)
Aspect: biological process
Evidence codes: IBA biological aspect of ancestor

Genes annotated directly (1):
- vps18 (VPS18 core subunit of CORVET and HOPS complexes): involved in, IBA

Further genes annotated to more specific terms (43):
- pikfyve (phosphoinositide kinase, FYVE finger containing)
- miga2 (mitoguardin 2)
- vti1a (vesicle transport through interaction with t-SNAREs 1A)
- rab34b (RAB34, member RAS oncogene family b)
- stx5al (syntaxin 5A, like)
- tmem175 (transmembrane protein 175)
- yipf4 (Yip1 domain family, member 4)
- snap23.1 (synaptosome associated protein 23.1)
- usp30 (ubiquitin specific peptidase 30)
- syt11b (synaptotagmin XIb)
- snap47 (synaptosome associated protein 47)
- snap29 (synaptosome associated protein 29)
- tgfbrap1 (transforming growth factor, beta receptor associated protein 1)
- vamp7 (vesicle associated membrane protein 7)
- stx17 (syntaxin 17)
- gosr1 (golgi SNAP receptor complex member 1)
- vps39 (VPS39 subunit of HOPS complex)
- ykt6 (YKT6 v-SNARE homolog (S. cerevisiae))
- mfn1a (mitofusin 1a)
- mfn1b (mitofusin 1b)
- snap25b (synaptosome associated protein 25b)
- bet1 (Bet1 golgi vesicular membrane trafficking protein)
- si:ch73-234b20.5 (si:ch73-234b20.5)
- opa1 (OPA1 mitochondrial dynamin like GTPase)
- sec22ba (SEC22 homolog B, vesicle trafficking protein a)
- yipf5 (Yip1 domain family, member 5)
- bmb (brambleberry)
- arl8ba (ARF like GTPase 8Ba)
- vamp5 (vesicle-associated membrane protein 5)
- nme3 (NME/NM23 nucleoside diphosphate kinase 3)
- syt11a (synaptotagmin XIa)
- vps41 (VPS41 subunit of HOPS complex)
- cideb (cell death inducing DFFA like effector b)
- sec22bb (SEC22 homolog B, vesicle trafficking protein b)
- pld6 (phospholipase D family, member 6)
- vcpip1 (valosin containing protein (p97)/p47 complex interacting protein 1)
- snap23.2 (synaptosome associated protein 23.2)
- stx1a (syntaxin 1A (brain))
- syt7a (synaptotagmin VIIa)
- miga1 (mitoguardin 1)
- irag2 (inositol 1,4,5-triphosphate receptor associated 2)
- snap25a (synaptosome associated protein 25a)
- mfn2 (mitofusin 2)
